Organism: Homo sapiens
Source: DGIdb

Targets (9):
- GRIK1 (glutamate ionotropic receptor kainate type subunit 1): inhibitor; ChEMBL
- GRIA2 (glutamate ionotropic receptor AMPA type subunit 2): inhibitor; ChEMBL, TdgClinicalTrial
- GRIA1 (glutamate ionotropic receptor AMPA type subunit 1): inhibitor; ChEMBL, TdgClinicalTrial
- GRIK5 (glutamate ionotropic receptor kainate type subunit 5): inhibitor; ChEMBL
- GRIK2 (glutamate ionotropic receptor kainate type subunit 2): inhibitor; ChEMBL
- GRIA3 (glutamate ionotropic receptor AMPA type subunit 3): inhibitor; ChEMBL, TdgClinicalTrial
- GRIK4 (glutamate ionotropic receptor kainate type subunit 4): inhibitor; ChEMBL
- GRIA4 (glutamate ionotropic receptor AMPA type subunit 4): inhibitor; ChEMBL, TdgClinicalTrial
- GRIK3 (glutamate ionotropic receptor kainate type subunit 3): inhibitor; ChEMBL

Compound: SELURAMPANEL
